Organism: Homo sapiens
Source: ChEA3, Enrichr query co-occurrence library
Content: the 300 genes that most often appear with the factor in gene lists submitted for enrichment analysis

Co-occurring genes (295):
POU3F2, NR2F1, SOX11, FOXG1, SOX2, MEIS2, EGR1, SOX9, CACNA1A, PAX6, LHX2, SOX1, ZIC1, ID4, CCND2, FOS, EMX2, LPAR1, POU3F1, EN2, NCOA3, NFIB, NR2F2, SALL1, PAX3,
EN1, INSM1, EBF1, NR4A2, DLEC1, NTRK2, IGFBP5, PXDN, DPYSL2, ASCL1, MEIS1, LHX1, NPPC, DDIT4, FZD9, BHLHE40, ZIC2, FABP7, BCL11A, NR2E1, LRIG1, NPAS3, MN1, IRX5, ESRRG,
NFIA, SOX21, SLIT2, EPHA4, MRTFA, JUN, SOX4, GBX2, EGR2, EBF3, HHAT, SLC1A2, BASP1, CHD6, ZBTB16, FOXC1, GATA3, NRN1, ELAVL2, TINAGL1, NCAM1, PLPPR3, DDR2, PCDH8, ID2,
AURKB, CDH4, OTX1, CXCR4, PRDM16, DMRTA2, CTNND2, KIF5C, SOX5, SATB2, CACNA1E, OLIG2, HOOK1, PTN, TUBB2B, IRX1, CELSR1, PDGFRA, SHOX2, CADM1, PBX1, IRX3, GPM6B, NTN1, PTPRZ1,
GRIK3, DCLK1, CAMK2N1, IRX2, TFAP2B, MAF, IGFBP2, SOX6, PCDH17, NEFM, ITM2C, GPM6A, DACH1, DLX1, HEY1, ID3, PROX1, NFIX, PTP4A3, CCN1, RGMA, RTN1, EDNRB, PRRX1, NNAT,
BHLHE22, AUTS2, PCDH10, EGR3, AFF3, TBR1, ZFHX4, PITX2, ZFHX3, OSER1, SPRY2, CCN2, PLXNA2, NRXN1, LHFPL3, NEFL, CADPS2, NPTX2, BCL11B, LMO1, PDE10A, DLX2, MEF2C, ERBB4, SERPINB8,
CRMP1, TRIB2, CKB, FZD1, NPTX1, PCDHA@, EFNB2, SOX8, SALL3, GAD1, MAFB, CDH2, OLFM1, FGFR2, SFRP1, ZEB2, NEUROD1, INHBB, NR4A3, CPLX2, CDKN1A, MSX1, MLF2, TBX15, RFX4,
METAP2, LEF1, TENM4, SPOCK1, POU4F1, ONECUT2, SERPINE2, CDK5R2, EPHB1, ELAVL3, NEUROG2, KIT, EFNA2, SOX17, FOXP2, PLPP3, VCAN, TCF7L2, SLC6A1, WNT5A, NR4A1, STMN2, CUX2, NELL2, LGALSL,
ATF3, FMN2, GRIA2, FST, POLR2D, LHX9, HOXA5, ST8SIA2, FOXB1, ENC1, UNCX, DUSP6, MYT1L, FOXA1, BCL2, FOXC2, CTDSP2, PTPRN2, VIM, SLC1A3, NRXN2, ID1, TBX2, PAX7, TTYH1,
OLIG1, CDKN1C, FOXD1, SMIM29, CYP1B1, WNT7B, OTX2, DCC, DPP6, SLC6A2, LRATD1, NGEF, AJAP1, DDX11, GJA1, ALCAM, ROBO1, EMX1, TFAP2A, JUNB, GLI2, HTRA1, SCG2, CXCL12, IGF1R,
ONECUT1, CDH11, PCDHB16, UBA2, SYT1, FOXF2, EBF2, ADGRB1, EFNA5, FGFR3, FGFR1, GRIK5, GAP43, CDH19, PCDH7, GATD3, NCKAP5, PENK, TEAD1, CLU, SEMA6A, LMX1B, FXYD6, TIMP3, ETV1,
KIF1A, RUNX1T1, LMX1A, ATP1B1, SEMA6D, ZFP36L1, ISL1, GLI3, ADAMTS1, TMEFF2, BMP7, NTRK3, SP8, DAB1, PDZRN3, TAGLN3, TFAP2C, DNER, MPPED2, ZIC5

Transcription factor: POU3F3 (POU class 3 homeobox 3)
